# imaginal disc fusion

Organism: Drosophila melanogaster
Source: Gene Ontology annotations
Aspect: biological process
Evidence codes: IMP mutant phenotype

The process following disc eversion whereby imaginal discs fuse with adjacent disc derivatives to form a continuous adult epidermis.

Genes annotated directly (2):
- puc (puckered): involved in, IMP PMID:15363413
- hep (hemipterous): involved in, IMP PMID:15363413

Further genes annotated to more specific terms (33):
alph, Arpc3B, betaTub97EF, bsk, Ced-12, CG12164, CG14456, CG16758, chm, Crk, Doc1, Doc2, Doc3, Dok, dpp, Jra, kay, KLHL18, mbc, Mec2, Mmp2, Mnn1, msn, pcm, Pcp,
pnr, Pvr, Rab30, Sdr, slpr, Src42A, tkv, Traf4

Identifier: GO:0046528
Parent terms: is a post-embryonic animal morphogenesis; part of imaginal disc morphogenesis
Child terms with annotated genes: imaginal disc fusion, thorax closure (35)
